MYCN (MYCN proto-oncogene, bHLH transcription factor)
Homo sapiens, ChEA3 tissue library, urinary

Content: genes co-expressed with the factor in samples of this tissue

Co-expressed genes (300):
TAF1B, C1GALT1P1, BEST3, ADAM17, EXTL2P1, ITGB1BP1, GRHL1, RP11-611O2.3, CPSF6, IAH1, RAB3IP, AC025263.3, CTD-3145H4.1, YWHAQ, FRS2, LRFN2, YEATS4, RP1-223H12.5, CPSF3, KLF11, AC012362.3, OR2AD1P, RP11-521D12.4, RP11-313I2.13, MTND5P31,
ZNF663P, DPPA2P1, AC019185.2, RP1-177A13.1, RPS26P45, DGKK, JPH4, SETDB1, MAP1LC3BP1, ZNF649, CECR2, PRELID2P1, DPPA2, SALL2, LRRN1, MAGEL2, INPP5F, GLT1D1, TUNAR, IGSF1, UNC5D, RGS21, MYRFL, COL26A1, ZNF334,
TSGA10IP, HAPLN4, SINHCAF, RCOR2, AEBP2, DAB1, KCNE5, SELENOV, CRABP1, TCL1B, HEPH, CLCP1, RP11-496H1.1, ZIK1, NSUN7, MRPS33P4, MTA3, PHC1, SALL4, IL17RD, VASH2, FZD7, MSANTD3-TMEFF1, CRISPLD1, CACNA2D2,
NKAIN1, DPPA4, LARP7, ZNF300, SCG3, CENPVL1, RP11-141O19.1, ZMAT4, TRIM71, HNRNPA1, RP11-141C7.3, BNIP3P9, CRIPTOP7, RAET1E, GYG2, E2F5, CTPS2, CRIPTO, EPB41L5, CHRNA9, ATXN7L3B, SIAH1, L1TD1, CNMD, EMID1,
SYT6, PROKR1, TMEM218, SEPHS1, GRIN2A, LRAT, TEAD2, BEST4, EIF4E2P1, EFS, ADGRA3, RP11-350D17.3, NLGN4X, BEND6, PDYN, CFAP91, VRTN, TMEM132D, GPR162, TMEM132B, KIRREL2, C1orf94, LIN28A, ZNF232, RP11-640N20.6,
VANGL2, FGFBP3, NAP1L3, SLC7A3, GET1P1, PCMTD2, UNC119B, ZFP42, APELA, CD200, HES3, CFAP95, NREP, ZNF423, SYNPR, SNTG2, DRC11, TMEM167A, CYP2A13, TERF1, TRIM77, DPPA5, RP11-530N7.2, WT1, GUCA1A,
PRSS46P, RNF175, ZNF840P, AC093084.1, ETV1, POLR3F, MEX3A, SPATA31C2, GRID2, ZNF705CP, PNMA3, ZSCAN10, MTCO3P16, CREB1, GABRA5, DPP10, MBTD1, C13orf42, POU5F1, PRKRA, ZNF140, TMEM98, RPL36P1, CTD-2537I9.19, PBX2,
SMO, ANOS1, TMEM26, RP11-78F17.3, RP5-1155K23.4, BMF, AASS, PABPC5, NANOGP2, RP11-359E7.3, TMEM128, SYNDIG1L, DNMT3B, C19orf84, DNMT3A, LHFPL1, NARS2, ATP1A2, RP1-152L7.5, PMEL, USP44, CACNG7, TRIL, ZNF134, IGLON5,
NANOGP8, OPTC, GCSHP5, ZNF627, PLA2G3, NFXL1, RP11-277E18.2, LEMD1, SEPTIN3, PSIP1, ABI2, SNRPN, ZFTA, TAFA4, OLFM2, NFYB, SSBP3, DNALI1, FASTKD2, CA11, RAB28, SOX2, RIT2, INO80D, CCDC172,
FOXC2, BCL9, ITM2C, BRINP1, HLA-DPA3, SLC32A1, TMEM151B, ZNF718, PDE6B, CTNNBIP1, OR2N1P, GPC3, PTPRZ1, RP11-708J19.3, IGDCC3, RP11-486M3.3, OTX2, PATZ1, POTEF, CEBPZ, PCDHB15, EFNB3, SSUH2, GNRHR, HTR1A,
UCMA, THBS4, DOC2B, OSGEPL1, PYDC2, ZNF502, GPX7, TGIF2, OR4C4P, FEZF1, PRSS44P, B3GNT7, VN1R1, TMSB15A, ZNF22, CPXM1, CRMP1, PLGLB1, CD24, CTD-2561J22.3, KRTAP13-4, CCT2, RNF2, MEST, SMPDL3B,
ZKSCAN7, CNTNAP2, C1QTNF7, PKDCC, RP11-478C6.5, CCDC63, FAM131B, CCNB1IP1, PAIP2B, ZNF732, ECEL1P2, HNRNPLL, MAP9, M1AP, CRYGEP, HCN4, CTXND1, KDM2B, NDUFS1, ASMTL, DAZL, RP5-1059H15.1, GABRB3, HDHD2, PLCH1
